Organism: Homo sapiens
Source: Enrichr library Rare Diseases AutoRIF ARCHS4 Predictions
Set type: genes associated with a disease
Resource: https://amp.pharm.mssm.edu/geneshot/

Genes (200):
CSF1R, TNIP1, PLCB2, CD86, TYMP, RPS6KA1, GRN, RIN3, ADA2, SLC2A6, SH3BP1, STX11, AOAH, RASSF4, EFHD2, PLEKHM2, CTSZ, CTSB, PLEKHO1, RELB, HLA-A, MOB3C, ELL, EHD1, MSC,
HELZ2, NOD2, NFKB1, RAPGEF1, THEMIS2, SUN2, TLR2, C1QC, C1QA, TNFRSF14, CD14, KLF13, ZC3H12A, FMNL1, IFI30, IRF5, AP5B1, GM2A, PLAUR, C3AR1, NCKAP1L, ABR, SMAP2, IL10RA, SLC43A2,
GAK, ACP5, MX2, PPP1R18, UNC93B1, TLR8, CCRL2, PPP1R9B, PLEKHO2, PIK3AP1, PARP12, SLAMF7, TNFAIP2, NUCB1, VAV1, ARHGEF2, LYN, DHX58, LAMP1, CYTH4, PARP10, STAT6, CD163, MYO9B, TGFB1,
CH507-9B2.1, SRC, GPR84, CD4, STAT5A, C5AR1, TMEM127, FURIN, GRAMD1A, METRNL, TFEB, MGAT1, FCGRT, TNFRSF1B, LCP2, HCLS1, SQOR, FTL, SOCS3, LILRB1, CD274, SIGLEC1, CCR1, SIRPA, LITAF,
CREG1, OGFRL1, LILRB2, SPI1, GNAI2, LAPTM5, HCK, ARL8A, TYROBP, CCR5, CMKLR1, OGFR, GRINA, NFKB2, RNF19B, LILRB4, TAP1, CHMP4B, STAB1, RALGDS, TICAM1, KCNAB2, SOCS1, CTSH, USF2,
ARRB2, CYTH1, LAP3, TCIRG1, GAA, MVP, SBNO2, EMILIN2, CD68, MPEG1, PFKFB3, GMIP, ARAP1, SIGLEC9, LGALS9, SPHK1, TPP1, APOBR, GPR132, MAPKAPK2, IL1RN, FERMT3, MYO1G, PRKCD, MMP19,
TRAF1, TOM1, ADGRE2, PSAP, EHBP1L1, LILRB3, STK40, ARHGAP31, IFNGR2, CTSS, MAN2B1, NCF2, ACSL1, PTK2B, PIK3R5, TRIM25, ICAM1, BCL3, NINJ1, RHOG, SLC15A3, SUSD6, FCER1G, ITGAM, CEBPB,
ELF4, AMPD3, CD53, VASP, ITGAX, NPL, PILRA, HLA-E, ADORA2A, CYBA, CD40, HLA-DRB1, ABCD1, NFKBIE, KCNQ1, SECTM1, OSCAR, GBP2, PPM1M, IRF9, PIM3, CYBB, ARHGEF11, RAB7B, GAS7

Gene set: Chronic inflammatory demyelinating polyneuropathy
